Organism: Drosophila melanogaster
Source: Gene Ontology annotations
Aspect: biological process
Evidence codes: IGI genetic interaction; IMP mutant phenotype

Genes annotated directly (2):
- CHES-1-like (Checkpoint suppressor 1-like): involved in, IGI with Mnn1 PMID:16951149
- Mnn1 (Menin 1): involved in, IMP PMID:16951149

GO term: mitotic G1 DNA damage checkpoint signaling
A signal transduction process that contributes to a mitotic cell cycle G1/S transition DNA damage checkpoint.
Identifier: GO:0031571
Synonyms: intracellular signal transduction involved in G1 DNA damage checkpoint; intracellular signal transduction involved in G1/S DNA damage checkpoint; intracellular signal transduction pathway involved in G1 DNA damage checkpoint; intracellular signal transduction pathway involved in G1/S DNA damage checkpoint; intracellular signaling cascade involved in G1 DNA damage checkpoint; intracellular signaling cascade involved in G1/S DNA damage checkpoint
Parent terms: is a mitotic DNA damage checkpoint signaling; is a mitotic G1/S transition checkpoint signaling
